# ZNF124 (zinc finger protein 124)

Organism: Homo sapiens
Source: ChEA3 tissue library, muscle
Content: genes co-expressed with the factor in samples of this tissue

Co-expressed genes (300):
ZNF850, ZNF8, ADGRV1, ZNF382, ZNF426, ZNF675, SMAD2, SLC4A8, WNK3, PRDM5, KIAA1958, ZKSCAN3, SSBP2, MRPL42, ZNF660, TRPM3, LCLAT1, MAGI2, ZNF347, ZNF430, HELB, ZNF562, ZNF765, DDHD1, CDKL5,
PLG, ZNF200, ZDHHC15, SHPRH, ZNF780A, EPB41L4A, CFAP221, MMS22L, CRYBB2P1, ZNF493, UGT1A1, FAM227A, ZFP14, MCF2L2, ZNF429, NAPG, RNFT2, ZNF813, PUS7L, CCDC30, ZNF225, POTEI, INTU, ZNF480, NOPCHAP1,
POC1B, ZNF611, DPY19L2P2, ZNF714, ZNF506, GALR1, ZNF254, ZNF788P, RP11-124L9.2, SPECC1, ZNF445, LINC02898, ZNF431, C12orf76, POU2F1, LRRC57, ATP6V0A2, SHC4, ZNF483, ZNF490, WHAMMP3, C2orf81, ZNF713, RPAP2, CNOT2,
CEP43, EYS, NPFFR1, AGO3, SPATA6L, C4BPB, RANBP17, SLFN12L, HSD17B2, CLEC2D, HTRA4, RP5-1000K24.2, EPPIN, ZNF519, SFT2D2, TEX9, KIAA1328, CHMP1B2P, ZNF766, STK33, GPALPP1, OLA1P3, AC008072.1, TMEM106B, ZBTB8B,
KIR3DX1, ZNF667, ZNF557, SLC27A5, ARMC3, ZNF43, PCDHA4, POU5F2, KRABD5, RP11-47I22.4, IGFL4, FAM228B, RP11-749H20.3, EFHC1, ACSM2A, FSIP2, PHACTR3, ZNF486, ZNF470, FGF13, ZNF101, UTS2B, ZNF626, CFAP69, MTRFR,
SFXN2, PPP5D1P, RP11-455G16.1, CDC20B, HINFP, KLRD1, ADGRF1, ODF2L, XRCC2, ZC3H14, TPM3P9, HTN3, B4GALNT2, MGAT4C, ZNF571, ALG11, ATP9B, TPH2, ADH4, AP002962.1, IRAK1BP1, RP11-307A17.2, EFCAB12, KYNU, TBC1D32,
TSPAN10, CTD-2554C21.2, MPHOSPH9, CLN5, NME7, CA5B, CCDC122, RP11-111M22.2, PDE6A, RP11-169L17.3, SLC6A20, PPIP5K2, EIF4E, TYW5, SYCP1, TIGD1, TCAF2, ARHGAP15, CCDC125, SACK1F, AL023806.1, KCNV1, FAM221A, ZNF826P, ZNF85,
SCART1, NIBAN3, DNAH7, RP11-646I6.3, NWD1, ACBD7, GOLGA2P5, ZNF549, ITK, PXYLP1, ANKRD36BP2, PLEKHA5, EFCAB6, ASB3, ZNF121, PRDM7, REDIC1, FRK, ZBTB37, CCDC148, LRRC74B, MCM9, RDH16, ZNF670-ZNF695, SSTR2,
MACROD2, WDPCP, ZNF891, WDR49, PDE12, SPTLC3, PATE4, SCAI, FAM47E, SULT1C5P, RP11-226E21.4, XKR4, MBD5, RP11-536C10.3, ANXA13, XPNPEP3, ERVW-1, SPEF2, AP3B2, NOX5, CYB5R4, UNC80, TBCK, USP37, ZSCAN30,
ZNF471, EFCAB3, ZNF37A, H2BC26, SRD5A1, IQCF3, SIGLEC8, SUCLG2P4, PIK3C3, CFL1P1, ZNF26, GYG2P1, DELEC1, RP11-203I2.2, ABHD12B, USP33, CYP3A5, KIF6, ANKEF1, CTCFL, KPNA5, ORC4, GSTO2, CA5A, DISP2,
IYD, RP11-153I24.5, CCDC144A, ZNF793, FBXO15, CCDC171, CTC-281F24.3, RP11-153M7.3, ALG9, ZNF37BP, DNAH14, CCDC144CP, FAM241A, ZNF665, NPAP1, MIPOL1, GLB1L3, OPHN1, ADAMTSL3, GOLGA2P11, SLC28A2, ATXN3, ZFP82, RASEF, MTO1,
MRPS17P1, CCDC169, KIAA2012, PIK3C2G, HTN1, TTC34, RP11-10O17.1, ZC3H11D, PGBD2, SLC14A2, RP5-1063M23.3, ZNF440, SLC22A25, AKR1B15, GLIPR1L2, WTIP, FCRL5, CYP46A1, ASTN2, MAB21L4, RP11-74M13.4, SULT1B1, TRAPPC2, CTD-2311M21.2, TMEM212
